# ELF4 (E74 like ETS transcription factor 4)

Organism: Homo sapiens
Source: ChEA3 tissue library, pancreas
Content: genes co-expressed with the factor in samples of this tissue

Co-expressed genes (300):
SEPTIN9, CRYBG1, RHOF, NDE1, PPP1R18, RGS19, BCL9L, TLE3, PXN, MTMR1, CNOT3, COTL1, EHD1, TAF4, ASAP2, SEC14L1, HNRNPUL1, ZNF296, INCENP, TACC3, CMTM1, DNMT1, PPP1R9B, CSK, GNA15,
TRERF1, GATAD2A, CASP2, CDCA7L, SH3KBP1, SERTAD2, SP2, PPP6R1, NFATC1, CHAF1A, KIF15, GRK6, STIL, SNX8, FANCI, KCTD5, EFHD2, ANXA2R, UBALD2, HK1, CDA, PPRC1, RAC2, KNL1, RBL1,
SART1, DNASE1L1, PTBP1, ATAD2, HPCAL1, STK10, CREBBP, PATL1, RPTOR, EPHA2, KMT5A, CIT, RP11-686D22.7, SH3BP1, RBM38, IKBKG, RALY, EP400, CTTN, NADK, IKBKGP1, IER5, TMEM156, E2F8, ERBIN,
XPO6, SLFN12, CRIP1, PRX, MYD88, STYK1, SMAD3, RHOG, RIN3, RASSF3, SP1, U2AF2, TET3, E2F1, PIM1, DNMBP, AFAP1L2, UBAP2, SAP130, RAD18, DOCK5, VASP, RASA3, BLM, BRIP1,
LMNB1, TLR6, PABPC1, PRR11, NACC1, RP11-686D22.3, AFAP1, RCOR1, RPS6KA4, CNN2, DDX27, VAV1, KDM2A, IRAK1, HNRNPD, HAS3, SYTL3, RARG, GMEB2, LMNB2, INO80, ELL, CDC25B, CCNK, CBL,
AL034550.1, E2F7, E2F2, MKI67, KHSRP, AC243687.1, AXL, OSBPL3, CHERP, KIF14, SLC16A3, POLQ, HCFC1, TNIP2, ZNF367, BAZ1A, HOXB7, PRC1, NET1, DIAPH1, EMD, GJD3, ZNF777, GMIP, EZH2,
SETD1A, KIF11, FADD, ADGRE5, TSC22D2, STK4, PTPN14, TUBGCP3, KIF23, IMPDH1, RELA, PALB2, CGAS, MYOF, VPS37B, EXOSC10, FOXK2, TICRR, PKMYT1, PKP4, ABTB2, MCM5, FHL2, FSCN1, NFYC,
ZNF574, NUCLEOLIN, GFI1, KIF24, KNTC1, PPARG, ORAI1, NSD2, SH2B2, DDX54, DGKD, ZYX, MAP7D1, AATF, SLC10A3, NEK6, CD109, ESPL1, MGME1, SENP1, SPIN4, ZNF628, TRIM14, NHERF2, ARMC7,
MOB1A, IL18, DEF6, C11orf68, E2F3, KIFC1, SECTM1, RBMS2, KLF16, ZNF787, SKI, ABCC1, MYBL1, BUB1B, ARHGAP11A, MAD1L1, MCM8, PLK4, AXIN1, PEDS1-UBE2V1, PAK2, MFN2, TCOF1, ZDHHC7, ARHGAP17,
LIG1, GINS1, KIF4A, NCAPG2, ANP32B, DAZAP1, TRIM28, ATAD3A, RAVER1, ACTN4, PAQR4, CKAP2L, RBM42, SLC35F2, MAP3K14, MCM4, EPB41L2, WASF2, AHNAK2, DEK, FMNL1, DNA2, LPAR5, MIDEAS, GPSM3,
PLEKHF1, RACGAP1, RCC2, PLEKHA2, DNAAF5, RNF44, ARRB1, FBXL14, NCAPD3, FAM110A, PABIR2, PEDS1, TAF5L, IRAK3, FASN, FBRS, PVRIG, MICB, MICAL2, LIMK1, SETD1B, ATXN7L1, RAB35, WDR1, ANLN,
UHRF1, TMPO, NCAPH, KIF18B, DUSP7, DPP9, FOXD1, BCL2L1, NETO2, PHLDA1, LPCAT2, DHX37, SF1, SIPA1, CAPG, PEAR1, IQGAP3, MEPCE, FLII, CDCA5, WIZ, PRICKLE3, ARAP2, SNX5, PLAC8
